PMC6249322-Table 1.DOCX-0-Supplementary Table 1 Minor Allele Frequency MAF And Hardy Weinberg Equilibrium HWE Values For Genetic Variants Assessed In The Motor Vehicle Collision Cohort MAF
Homo sapiens, Enrichr library Rummagene transcription factors

Study: PMC6249322
Set type: gene sets mined from supplementary tables of open-access papers
Resource: https://rummagene.com/

Genes (10):
- RANGAP1 (Ran GTPase activating protein 1)
- NPAS2 (neuronal PAS domain protein 2)
- CLOCK (clock circadian regulator)
- TIMELESS (timeless circadian regulator)
- RORA (RAR related orphan receptor A)
- TEF (TEF transcription factor, PAR bZIP family member)
- ACO2 (aconitase 2)
- PER2 (period circadian regulator 2)
- RORB (RAR related orphan receptor B)
- PER3 (period circadian regulator 3)
